GOBP_NEGATIVE_REGULATION_OF_MAPK_CASCADE
Homo sapiens, MSigDB 2026.2.Hs, GO biological process

negative regulation of MAPK cascade

Exact source: GO:0043409

Members (163):
ABCA7, ACE2, ADIPOQ, AGT, AIDA, AMBP, APOE, ATF3, CAV1, CAV3, CBLC, CD300A, CDK12, CDK5RAP3, CHRNA10, CHRNA9, CNKSR3, CRYBA1, CSK, CYLD, DAB2, DAB2IP, DACT1, DAG1, DEFB114,
DLG1, DNAJA1, DSG3, DUSP1, DUSP10, DUSP13B, DUSP16, DUSP19, DUSP2, DUSP26, DUSP29, DUSP3, DUSP4, DUSP5, DUSP6, DUSP7, DUSP8, DUSP9, EIF3A, EMILIN1, EPHA4, EPHB2, ERRFI1, EZR, F2RL1,
FBLN1, FKTN, FLCN, FOXM1, FOXO1, GBA1, GBP1, GPER1, GPS2, GSTP1, HDAC3, HIPK3, IGBP1, IGF1R, IL1B, IRAK3, ITCH, ITGB1BP1, KLF4, KLHL31, LAX1, LILRB4, LMO3, LYN, MAPK8IP1,
MARVELD3, MECOM, MEN1, MIR133A1, MIR133B, MIR138-1, MIR185, MIR200C, MIR205, MIR20A, MIR21, MIR218-1, MIR221, MIR26A1, MIR424, MIR483, MIR503, MIR92A1, MISO1, MYC, NCOR1, NF1, NHERF1, NLRP6, NPPA,
P2RX7, PAQR3, PDCD4, PEBP1, PER1, PHB1, PIK3CB, PIK3R2, PIN1, PINK1, PP2D1, PPARG, PPEF2, PPIA, PPP5C, PRDM15, PRKCD, PRKN, PRMT1, PSCA, PSMD10, PTPN1, PTPN2, PTPN22, PTPRC,
PTPRJ, PTPRR, QARS1, RANBP9, RASGRF1, RGS14, RGS2, RPS6KA6, SBNO1, SEMA6A, SH2B3, SH3GL2, SH3RF2, SIRPA, SIRT3, SMAD4, SMPD1, SPRED1, SPRED2, SPRED3, SPRY1, SPRY2, SPRY3, SPRY4, STK38,
STYXL2, SYNJ2BP, TAOK3, TLR4, TNIP1, TREM2, TRIB1, TRIB3, UCHL1, WNK2, XBP1, ZMYND11, ZNF675
